# RUSC1

Organism: Homo sapiens
Source: Harmonizome dataset Pathway Commons Protein-Protein Interactions
Set type: interacting protein
Association: protein-protein associations from low-throughput or high-throughput protein-protein interaction data
Measurement: association by data aggregation

RUN and SH3 domain containing 1.  (NCBI Entrez Gene Database, 23623)

Genes (11):
TRAF6, MAP2K1, KLC1, APP, IKBKB, DVL2, ACTB, IKBKG, UBC, NTRK1, KIF5B

Link: http://www.ncbi.nlm.nih.gov/gene/23623
